FOXI3 (Homo sapiens): relations recorded in curated interaction databases

FOXI3 interacts with BAP1 (BioGRID) [PMID 34591877]; DDX39A (BioGRID) [PMID 32393512].